MP_INCREASED_CIRCULATING_POTASSIUM_LEVEL
Mus musculus, MSigDB 2026.2.Mm, Mammalian Phenotype Ontology

greater than the normal concentration in the blood of this alkaline metallic element, the most abundant intracellular ion; anomalies in the extracellular (circulating) concentration have important implications for the function of excitable tissues, such as nerve and muscle

Exact source: MP:0005627

Members (119):
- Abcb11 (ATP-binding cassette, sub-family B member 11)
- Abcb4 (ATP-binding cassette, sub-family B member 4)
- Abcg2 (ATP binding cassette subfamily G member 2 (Junior blood group))
- Abcg8 (ATP binding cassette subfamily G member 8)
- Abhd8 (abhydrolase domain containing 8)
- Adam33 (a disintegrin and metallopeptidase domain 33)
- Adck2 (aarF domain containing kinase 2)
- Agap1 (ArfGAP with GTPase domain, ankyrin repeat and PH domain 1)
- Agpat1 (1-acylglycerol-3-phosphate O-acyltransferase 1)
- Ajap1 (adherens junction associated protein 1)
- Ampd2 (adenosine monophosphate deaminase 2)
- Ar (androgen receptor)
- Arhgef10 (Rho guanine nucleotide exchange factor 10)
- Arhgef6 (Rac/Cdc42 guanine nucleotide exchange factor 6)
- Asb1 (ankyrin repeat and SOCS box-containing 1)
- Asb5 (ankyrin repeat and SOCs box-containing 5)
- Atf2 (activating transcription factor 2)
- Atp6v0a1 (ATPase, H+ transporting, lysosomal V0 subunit A1)
- Atp8b1 (ATPase, class I, type 8B, member 1)
- Bcl2l11 (BCL2 like 11)
- Chchd10 (coiled-coil-helix-coiled-coil-helix domain containing 10)
- Cldn13 (claudin 13)
- Cln3 (CLN3 lysosomal/endosomal transmembrane protein, battenin)
- Cnbp (cellular nucleic acid binding protein)
- Coasy (Coenzyme A synthase)
- Csnk1g2 (casein kinase 1, gamma 2)
- Ctsa (cathepsin A)
- Cul3 (cullin 3)
- Cul4a (cullin 4A)
- Cul9 (cullin 9)
- Cyp11b2 (cytochrome P450, family 11, subfamily b, polypeptide 2)
- Dcaf8 (DDB1 and CUL4 associated factor 8)
- Dele1 (DAP3 binding cell death enhancer 1)
- Dock2 (dedicator of cyto-kinesis 2)
- Dpp9 (dipeptidylpeptidase 9)
- Ehhadh (enoyl-Coenzyme A, hydratase/3-hydroxyacyl Coenzyme A dehydrogenase)
- Epha5 (Eph receptor A5)
- Ercc3 (excision repair cross-complementing rodent repair deficiency, complementation group 3)
- Fads6 (fatty acid desaturase domain family, member 6)
- Foxd2 (forkhead box D2)
- Fxyd4 (FXYD domain-containing ion transport regulator 4)
- Garin1b (golgi associated RAB2 interactor 1B)
- Gatm (glycine amidinotransferase (L-arginine:glycine amidinotransferase))
- Gpd1 (glycerol-3-phosphate dehydrogenase 1 (soluble))
- Gpr22 (G protein-coupled receptor 22)
- Grin3b (glutamate receptor, ionotropic, NMDA3B)
- Gstz1 (glutathione transferase zeta 1 (maleylacetoacetate isomerase))
- Hgsnat (heparan-alpha-glucosaminide N-acetyltransferase)
- Hsd17b1 (hydroxysteroid (17-beta) dehydrogenase 1)
- Hycc1 (hyccin PI4KA lipid kinase complex subunit 1)
- Irx1 (Iroquois homeobox 1)
- Itgb6 (integrin beta 6)
- Jam2 (junction adhesion molecule 2)
- Kctd1 (potassium channel tetramerisation domain containing 1)
- Klhl3 (kelch-like 3)
- Lefty1 (left right determination factor 1)
- Lepr (leptin receptor)
- Macir (macrophage immunometabolism regulator)
- Mc2r (melanocortin 2 receptor)
- Mpdz (multiple PDZ domain crumbs cell polarity complex component)
- Mtf1 (metal response element binding transcription factor 1)
- Mtmr3 (myotubularin related protein 3)
- Nedd1 (neural precursor cell expressed, developmentally down-regulated gene 1)
- Nedd4l (neural precursor cell expressed, developmentally down-regulated gene 4-like)
- Nkx2-6 (NK2 homeobox 6)
- Npc2 (NPC intracellular cholesterol transporter 2)
- Nr3c2 (nuclear receptor subfamily 3, group C, member 2)
- Nub1 (negative regulator of ubiquitin-like proteins 1)
- P3h2 (prolyl 3-hydroxylase 2)
- Pik3c2a (phosphatidylinositol-4-phosphate 3-kinase catalytic subunit type 2 alpha)
- Pkd2l2 (polycystic kidney disease 2-like 2)
- Pou3f3 (POU domain, class 3, transcription factor 3)
- Pou3f4 (POU domain, class 3, transcription factor 4)
- Prep (prolyl endopeptidase)
- Prg4 (proteoglycan 4 (megakaryocyte stimulating factor, articular superficial zone protein))
- Prom2 (prominin 2)
- Rab5a (RAB5A, member RAS oncogene family)
- Rdh16 (retinol dehydrogenase 16)
- Ren1 (renin 1 structural)
- Rnf43 (ring finger protein 43)
- Rrad (Ras-related associated with diabetes)
- Rsad2 (radical S-adenosyl methionine domain containing 2)
- Ryr1 (ryanodine receptor 1, skeletal muscle)
- Sbsn (suprabasin)
- Scnn1b (sodium channel, nonvoltage-gated 1 beta)
- Scnn1g (sodium channel, nonvoltage-gated 1 gamma)
- Scube3 (signal peptide, CUB domain, EGF-like 3)
- Setd6 (SET domain containing 6)
- Skic3 (SKI3 subunit of superkiller complex)
- Slc38a10 (solute carrier family 38, member 10)
- Slc38a4 (solute carrier family 38, member 4)
- Slc46a1 (solute carrier family 46, member 1)
- Slc7a5 (solute carrier family 7 (cationic amino acid transporter, y+ system), member 5)
- Snapc1 (small nuclear RNA activating complex, polypeptide 1)
- Snapin (SNAP-associated protein)
- Sox8 (SRY (sex determining region Y)-box 8)
- Spink13 (serine peptidase inhibitor, Kazal type 13)
- Spred1 (sprouty protein with EVH-1 domain 1, related sequence)
- Stx16 (syntaxin 16)
- Susd6 (sushi domain containing 6)
- Tent5a (terminal nucleotidyltransferase 5A)
- Themis2 (thymocyte selection associated family member 2)
- Tnip1 (TNFAIP3 interacting protein 1)
- Trex1 (three prime repair exonuclease 1)
- Tsc22d3 (TSC22 domain family, member 3)
- Ttll6 (tubulin tyrosine ligase-like family, member 6)
- Txlna (taxilin alpha)
- Txnip (thioredoxin interacting protein)
- Umod (uromodulin)
- Usp1 (ubiquitin specific peptidase 1)
- Usp31 (ubiquitin specific peptidase 31)
- Vsig4 (V-set and immunoglobulin domain containing 4)
- Vsig8 (V-set and immunoglobulin domain containing 8)
- Vwa8 (von Willebrand factor A domain containing 8)
- Wnk4 (WNK lysine deficient protein kinase 4)
- Wwox (WW domain-containing oxidoreductase)
- Zbtb20 (zinc finger and BTB domain containing 20)
- Zfp644 (zinc finger protein 644)
- Zzef1 (zinc finger, ZZ-type with EF hand domain 1)
